Organism: Homo sapiens
Source: MSigDB 2026.2.Hs, GO biological process

Members (12):
- CASP8AP2 (caspase 8 associated protein 2)
- FAF1 (Fas associated factor 1)
- FAS (Fas cell surface death receptor)
- IL2RG (interleukin 2 receptor subunit gamma)
- IL7 (interleukin 7)
- IL7R (interleukin 7 receptor)
- MIR23A (microRNA 23a)
- MIR27A (microRNA 27a)
- SMAD5 (SMAD family member 5)
- SP100 (SP100 nuclear body protein)
- TMBIM1 (transmembrane BAX inhibitor motif containing 1)
- ZDHHC7 (zDHHC palmitoyltransferase 7)

Set: GOBP_FAS_SIGNALING_PATHWAY
Fas signaling pathway
Exact source: GO:0036337
